Organism: Homo sapiens
Source: Enrichr library PFOCR Pathways 2023
Set type: genes read from a pathway figure of a published paper
Resource: https://pfocr.wikipathways.org/

Genes (52):
- E2F5 (E2F transcription factor 5)
- PDGFA (platelet derived growth factor subunit A)
- FYN (FYN proto-oncogene, Src family tyrosine kinase)
- VAV3 (vav guanine nucleotide exchange factor 3)
- HLA-DRA (major histocompatibility complex, class II, DR alpha)
- PLEKHO2 (pleckstrin homology domain containing O2)
- INHBA (inhibin subunit beta A)
- LCK (LCK proto-oncogene, Src family tyrosine kinase)
- ID3 (inhibitor of DNA binding 3)
- IL10RB (interleukin 10 receptor subunit beta)
- CD40LG (CD40 ligand)
- ZAP70 (zeta chain of T cell receptor associated protein kinase 70)
- ICOS (inducible T cell costimulator)
- EGF (epidermal growth factor)
- SMAD7 (SMAD family member 7)
- IL17RA (interleukin 17 receptor A)
- IL1B (interleukin 1 beta)
- IFNGR2 (interferon gamma receptor 2)
- H2-DMA
- PYCARD (PYD and CARD domain containing)
- TNFRSF1A (TNF receptor superfamily member 1A)
- ITK (IL2 inducible T cell kinase)
- CD28 (CD28 molecule)
- SH2D1A (SH2 domain containing 1A)
- CD2 (CD2 molecule)
- IL18 (interleukin 18)
- CD22 (CD22 molecule)
- CSF2RBP1 (CSF2RB pseudogene 1)
- CSF2RB (colony stimulating factor 2 receptor subunit beta)
- CXCR2 (C-X-C motif chemokine receptor 2)
- H2-EA
- PIK3R3 (phosphoinositide-3-kinase regulatory subunit 3)
- GDF7 (growth differentiation factor 7)
- CD3G (CD3 gamma subunit of T-cell receptor complex)
- CSF3R (colony stimulating factor 3 receptor)
- IL18RAP (interleukin 18 receptor accessory protein)
- CD247 (CD247 molecule)
- SMURF2 (SMAD specific E3 ubiquitin protein ligase 2)
- PPP3CC (protein phosphatase 3 catalytic subunit gamma)
- IL1R2 (interleukin 1 receptor type 2)
- ITGB7 (integrin subunit beta 7)
- CXCR1 (C-X-C motif chemokine receptor 1)
- CARD9 (caspase recruitment domain family member 9)
- ITGA6 (integrin subunit alpha 6)
- CD3D (CD3 delta subunit of T-cell receptor complex)
- IL18R1 (interleukin 18 receptor 1)
- NCR3 (natural cytotoxicity triggering receptor 3)
- HLA-DMA (major histocompatibility complex, class II, DM alpha)
- RASGRP1 (RAS guanyl releasing protein 1)
- PSTPIP1 (proline-serine-threonine phosphatase interacting protein 1)
- CARD6 (caspase recruitment domain family member 6)
- NOG (noggin)

Set: PMC6571000 F6
Study: PMC6571000
